Disease: Respiratory Tract Infections
Species: Homo sapiens
Database: Rat Genome Database disease ontology annotations
Description: Invasion of the host RESPIRATORY SYSTEM by microorganisms, usually leading to pathological processes or diseases.
Identifier: DOID:9008680
Synonyms: Respiratory Infections; Respiratory Tract Infection; Upper Respiratory Infection; Upper Respiratory Infections; Upper Respiratory Tract Infections
Parent terms: is a respiratory system disease
Child terms with annotated genes: sinusitis (82); primary ciliary dyskinesia 55 (2); recurrent respiratory papillomatosis (13); X-linked retinitis pigmentosa and sinorespiratory infections (2); pleurisy (36); legionellosis (16); common cold (18); pleural tuberculosis (13); pertussis (1); rhinoscleroma (2); respiratory syncytial virus infectious disease (66); pharyngitis (3); severe acute respiratory syndrome (91); pulmonary tuberculosis (111); pleural empyema (3); rhinitis (219); pneumonia (292); bronchitis (110); Human Influenza (123); Parasitic Lung Diseases (2); RESPIRATORY INFECTIONS, RECURRENT, AND FAILURE TO THRIVE WITH OR WITHOUT DIARRHEA (1); Fungal Lung Diseases (62); Bacterial Lung Diseases (165)
Further genes annotated only to more specific terms: 619
Evidence codes: EXP inferred from experiment; IAGP association of genotype and phenotype; IEP expression pattern; ISO sequence orthology

Genes annotated directly (27):
- BDNF (brain derived neurotrophic factor): IEP PMID:17317133
- CACNA1D (calcium voltage-gated channel subunit alpha1 D): IAGP from ClinVar PMID:25741868
- CFTR (CF transmembrane conductance regulator): IAGP from ClinVar PMID:1695717
- COL2A1 (collagen type II alpha 1 chain): IAGP from ClinVar PMID:20179744
- CXCR3 (C-X-C motif chemokine receptor 3): ISO PMID:19039768
- F11 (coagulation factor XI): IAGP from ClinVar PMID:15026311
- FBLN5 (fibulin 5): EXP from CTD PMID:12189163
- HLA-G (major histocompatibility complex, class I, G): IAGP PMID:19775370
- IKBKB (inhibitor of nuclear factor kappa B kinase subunit beta): IAGP from ClinVar PMID:25741868
- IL13 (interleukin 13): IEP PMID:14633438
- IL16 (interleukin 16): IEP PMID:14633438
- IL4 (interleukin 4): IEP PMID:20573437
- IL6R (interleukin 6 receptor): IAGP PMID:20951753
- IRF1 (interferon regulatory factor 1): ISO PMID:10497103
- IRF3 (interferon regulatory factor 3): ISO PMID:17027894
- LEPR (leptin receptor): EXP from CTD PMID:17229951
- LRBA (LPS responsive beige-like anchor protein): IAGP from ClinVar PMID:25741868
- MBL2 (mannose binding lectin 2): IAGP PMID:19767106 | susceptibility, IAGP PMID:15249448; IAGP PMID:28403045; IEP PMID:19169708
- MX1 (MX dynamin like GTPase 1): IEP PMID:25542463
- NAA30 (N-alpha-acetyltransferase 30, NatC catalytic subunit): IAGP from ClinVar
- OCA2 (OCA2 melanosomal transmembrane protein): IAGP from ClinVar PMID:23010199
- RPGR (retinitis pigmentosa GTPase regulator): EXP from CTD PMID:12920075
- SON (SON DNA and RNA binding protein): IAGP from ClinVar PMID:25741868
- TANGO2 (transport and golgi organization 2 homolog): IAGP from ClinVar PMID:25741868
- TAOK1 (TAO kinase 1): IAGP from ClinVar PMID:25741868
- TNF (tumor necrosis factor): IEP PMID:14633438
- VDR (vitamin D receptor): susceptibility, IAGP PMID:30132432
